Gene list: MP_ABNORMAL_DENTATE_GYRUS_MORPHOLOGY
Species: Mus musculus
Database: MSigDB 2026.2.Mm, Mammalian Phenotype Ontology
Description: any structural anomaly of one of two interlocking gyri of the hippocampus formation that contains granule cells, which project to the pyramidal cells and interneurons of the CA3 region of the ammon gyrus
Exact source: MP:0000812

Members (88):
- Abi2 (abl interactor 2)
- Adcy3 (adenylate cyclase 3)
- Apc2 (APC regulator of WNT signaling pathway 2)
- Arid1b (AT-rich interaction domain 1B)
- Arx (aristaless related homeobox)
- Atat1 (alpha tubulin acetyltransferase 1)
- Atp1a3 (ATPase, Na+/K+ transporting, alpha 3 polypeptide)
- Atp6v0a1 (ATPase, H+ transporting, lysosomal V0 subunit A1)
- Bdnf (brain derived neurotrophic factor)
- Brinp1 (bone morphogenic protein/retinoic acid inducible neural specific 1)
- Btg1 (BTG anti-proliferation factor 1)
- Camk2a (calcium/calmodulin-dependent protein kinase II alpha)
- Car1
- Cav1 (caveolin 1, caveolae protein)
- Cdk5 (cyclin dependent kinase 5)
- Cdk5r1 (cyclin dependent kinase 5, regulatory subunit 1)
- Cit (citron)
- Cln3 (CLN3 lysosomal/endosomal transmembrane protein, battenin)
- Clstn3 (calsyntenin 3)
- Cpap (centrosome assembly and centriole elongation protein)
- Cspg4 (chondroitin sulfate proteoglycan 4)
- Cul3 (cullin 3)
- Cxcr4 (C-X-C motif chemokine receptor 4)
- Dab1 (disabled 1)
- Dffa (DNA fragmentation factor, alpha subunit)
- Dgcr8 (DGCR8, microprocessor complex subunit)
- Dmrta2 (doublesex and mab-3 related transcription factor like family A2)
- Dyrk1a (dual-specificity tyrosine phosphorylation regulated kinase 1a)
- Emx2 (empty spiracles homeobox 2)
- Fabp7 (fatty acid binding protein 7, brain)
- Fkrp (fukutin related protein)
- Fmr1 (fragile X messenger ribonucleoprotein 1)
- Foxg1 (forkhead box G1)
- Fshr (follicle stimulating hormone receptor)
- Fyn (Fyn proto-oncogene, Src family tyrosine kinase)
- Fzd9 (frizzled class receptor 9)
- Hdac2 (histone deacetylase 2)
- Hivep2 (human immunodeficiency virus type I enhancer binding protein 2)
- Insyn1 (inhibitory synaptic factor 1)
- Iqsec2 (IQ motif and Sec7 domain 2)
- Katna1 (katanin p60 (ATPase-containing) subunit A1)
- Kdm4b (lysine (K)-specific demethylase 4B)
- Klf7 (Kruppel-like transcription factor 7 (ubiquitous))
- Kmt2d (lysine (K)-specific methyltransferase 2D)
- Lef1 (lymphoid enhancer binding factor 1)
- Lhx5 (LIM homeobox protein 5)
- Lrp8 (low density lipoprotein receptor-related protein 8, apolipoprotein e receptor)
- Lrrtm4 (leucine rich repeat transmembrane neuronal 4)
- Map1b (microtubule-associated protein 1B)
- Mapt (microtubule-associated protein tau)
- Mbd1 (methyl-CpG binding domain protein 1)
- Mdk (midkine)
- Mecp2 (methyl CpG binding protein 2)
- Mvp (major vault protein)
- Ncald (neurocalcin delta)
- Neurod1 (neurogenic differentiation 1)
- Neurog2 (neurogenin 2)
- Nfib (nuclear factor I/B)
- Nfix (nuclear factor I/X)
- Nos3 (nitric oxide synthase 3, endothelial cell)
- Nr2e1 (nuclear receptor subfamily 2, group E, member 1)
- Nsun5 (NOL1/NOP2/Sun domain family, member 5)
- Pafah1b1 (platelet-activating factor acetylhydrolase, isoform 1b, subunit 1)
- Pianp (PILR alpha associated neural protein)
- Pomgnt1 (protein O-linked mannose beta 1,2-N-acetylglucosaminyltransferase)
- Pomk (protein-O-mannose kinase)
- Pou1f1 (POU domain, class 1, transcription factor 1)
- Prkab1 (protein kinase, AMP-activated, beta 1 non-catalytic subunit)
- Psen1 (presenilin 1)
- Pura (purine rich element binding protein A)
- Reln (reelin)
- Rogdi (rogdi homolog)
- Slc2a8 (solute carrier family 2, (facilitated glucose transporter), member 8)
- Slc6a8 (solute carrier family 6 (neurotransmitter transporter, creatine), member 8)
- Slc9a6 (solute carrier family 9 (sodium/hydrogen exchanger), member 6)
- Slx1b (structure-specific endonuclease subunit SLX1B)
- Sox11 (SRY (sex determining region Y)-box 11)
- Sp4 (trans-acting transcription factor 4)
- Tcf4 (transcription factor 4)
- Tlr3 (toll-like receptor 3)
- Trio (triple functional domain (PTPRF interacting))
- Trp73 (transformation related protein 73)
- Tuba1a (tubulin, alpha 1A)
- Ube3b (ubiquitin protein ligase E3B)
- Usp14 (ubiquitin specific peptidase 14)
- Wls (wntless WNT ligand secretion mediator)
- Zbtb20 (zinc finger and BTB domain containing 20)
- Zfp521 (zinc finger protein 521)
